GO term: elongator holoenzyme complex
Species: Xenopus laevis
Database: Gene Ontology annotations
Description: A heterohexameric protein complex composed two discrete heterotrimeric subcomplexes that is involved in modification of wobble nucleosides in tRNA.
Identifier: GO:0033588
Parent terms: is a intracellular protein-containing complex; is a catalytic complex
Aspect: cellular component
Evidence codes: IEA electronic annotation; ISS sequence or structural similarity

Genes annotated directly (4):
- elp1.S (elongator acetyltransferase complex subunit 1S homeolog): part of, IEA; ISS
- elp2.S (elongator acetyltransferase complex subunit 2 S homeolog): part of, IEA
- elp4.S (elongator acetyltransferase complex subunit 4 S homeolog): part of, IEA
- elp6.L (elongator acetyltransferase complex subunit 6 L homeolog): part of, IEA; ISS
